Organism: Homo sapiens
Source: Enrichr library Pfam InterPro Domains
Set type: genes whose proteins contain a domain or belong to a family
Resource: ftp://ftp.ebi.ac.uk/pub/databases/interpro/

Genes (40):
ADGRA3, CD180, CHAD, CPN2, FLRT2, FLRT3, GP1BB, GP5, GP9, HCG_2045899, IPR000483, ISLR, ISLR2, LGI1, LGI3, LGI4, LRIG1, LRIG2, LRIG3, LRRC24, LRRN1, LRRN2, LRRN3, PXDN, PXDNL,
SLIT1, SLIT2, SLIT3, SLITRK6, TLR1, TLR10, TLR2, TLR3, TLR4, TLR5, TLR6, TLR7, TPBG, TRIL, VASN

Gene list: LRR C
